# adult optic lobe glial cell

Organism: Drosophila melanogaster
Source: Alliance of Genome Resources curated wild-type expression

Glial cell of the adult that is associated with the optic lobe.

Genes expressed here (5):
- DAT (Dopamine transporter): (adult stage, in situ reporter) PMID:22810589
- Dmtn (Dementin): (adult stage, in situ reporter) PMID:23409049
- Dysb (Dysbindin): (adult stage, immunohistochemistry) PMID:22049342
- e (ebony): (adult stage, immunohistochemistry) PMID:19715698; (adult stage, immunohistochemistry) PMID:17678856
- SLC22A (SLC22A family member): (adult stage, immunohistochemistry) PMID:27146270

Further genes annotated to more specific terms (41):
alrm Bsg dimm Fic gcm Gli Gsc hoe1 ImpL2 Inx2 lama moody Ncc69 not nrv2 Ntan1 Rab1 Rab10 Rab11 Rab14 Rab18 Rab2 Rab21 Rab3 Rab35
Rab39 Rab4 Rab5 Rab6 Rab7 Rab8 RabX6 rb sli svp sws Vdup1 vkg Vmat w yki

Identifier: FBbt:00100517
Parent terms: is a adult CNS glial cell; part of adult optic lobe
Child terms with annotated genes: adult subretinal glial cell (9); adult medulla neuropil associated glial cell (11); adult optic lobe perineurial glial cell (4); adult optic lobe cell body glial cell (8); adult optic lobe subperineurial glial cell (3); adult optic lobe neuropil associated glial cell (30); adult lamina neuropil associated glial cell (7)
